Organism: Mus musculus
Source: TFLink, small-scale evidence

Targets (17):
- Smad7 (SMAD family member 7): inferred by curator [TRRUST]; PMID 29087512, 17074765
- Bhmt (betaine-homocysteine methyltransferase): inferred by curator [TRRUST]; PMID 29087512, 25701738
- Mttp (microsomal triglyceride transfer protein): inferred by curator [TRRUST]; PMID 29087512, 17526026
- Nr5a2 (nuclear receptor subfamily 5, group A, member 2): inferred by curator [TRRUST]; PMID 29087512, 20375098, 19638401
- Smad3 (SMAD family member 3): inferred by curator [TRRUST]; PMID 29087512, 17074765
- Npas2 (neuronal PAS domain protein 2): inferred by curator [TRRUST]; PMID 25212631, 29087512
- Cyp8b1 (cytochrome P450, family 8, subfamily b, polypeptide 1): inferred by curator [TRRUST]; PMID 22034226, 29087512
- Ppargc1a (peroxisome proliferative activated receptor, gamma, coactivator 1 alpha): inferred by curator [TRRUST]; PMID 29087512, 16213225
- Pparg (peroxisome proliferator activated receptor gamma): inferred by curator [TRRUST]; PMID 16803864, 29087512
- Mtf1 (metal response element binding transcription factor 1): inferred by curator [TRRUST]; PMID 22362755, 29087512
- Cyp7a1 (cytochrome P450, family 7, subfamily a, polypeptide 1): inferred by curator [TRRUST]; PMID 21963511, 22034226, 17145766, 23038264, 29087512
- Bglap (bone gamma carboxyglutamate protein): inferred by curator [TRRUST]; PMID 29087512, 21147283
- Neurod1 (neurogenic differentiation 1): inferred by curator [TRRUST]; PMID 14752053, 29087512
- Cdkn1a (cyclin dependent kinase inhibitor 1A): inferred by curator [TRRUST]; PMID 29087512, 17074765
- Slc40a1 (solute carrier family 40 (iron-regulated transporter), member 1): inferred by curator [TRRUST]; PMID 29087512, 20674862
- Serpine1 (serine (or cysteine) peptidase inhibitor, clade E, member 1): inferred by curator [TRRUST]; PMID 29087512, 17074765
- Slc51b (solute carrier family 51, beta subunit): inferred by curator [TRRUST]; PMID 16357058, 29087512

Transcription factor: Nr0b2 (nuclear receptor subfamily 0, group B, member 2)
